# palmoplantar keratosis

Organism: Caenorhabditis elegans
Source: Alliance of Genome Resources disease annotations
Evidence codes: IEA electronic annotation

A keratosis characterized by abnormal thickening of the palms and the soles.

Associated genes (1):
- hmp-2 (Armadillo/beta-catenin-like repeat protein;Beta-catenin-like protein hmp-2): implicated via orthology, IEA based on JUP (Hsa)

Further genes annotated to more specific terms (13):
ocr-4, rom-4, vab-9, ocr-2, vab-19, rom-3, snap-29, ocr-1, osm-9, srp-8, Y56A3A.2, srp-7, T23D8.3

Identifier: DOID:3390
Synonyms: Hyperkeratosis Palmaris et Plantaris; Keratosis Palmaris et Plantaris; Palmoplantar Keratoderma; Palmoplantar Keratodermas; palmo-plantar keratodermas; Palmoplantar Keratoses
Parent terms: is a keratosis; is a Genetic Skin Diseases
Child terms with annotated genes: nonepidermolytic palmoplantar keratoderma (8); CEDNIK syndrome (1); inflammatory poikiloderma with hair abnormalities and acral keratoses (1); palmoplantar keratoderma-esophageal carcinoma syndrome (2); mutilating palmoplantar keratoderma with periorificial keratotic plaques (6); Diffuse Palmoplantar Keratoderma (2)
